microRNA set: GAGCCUC
Species: Homo sapiens
Database: miEAA, miRBase Seed family mature

microRNAs (2):
hsa-miR-2114-3p, hsa-miR-6823-3p
